vasculature development
Xenopus laevis, Gene Ontology annotations

The process whose specific outcome is the progression of the vasculature over time, from its formation to the mature structure. The vasculature is an interconnected tubular multi-tissue structure that contains fluid that is actively transported around the organism.

Identifier: GO:0001944
Parent terms: is a system development; is a animal gross anatomical part developmental process; part of circulatory system development
Child terms with annotated genes: blood vessel development (30); lymph vessel development (1); lung vasculature development (1); retina vasculature development in camera-type eye (1); cerebellum vasculature development (1); renal system vasculature development (2)
Aspect: biological process
Evidence codes: IEA electronic annotation; IMP mutant phenotype; ISS sequence or structural similarity

Genes annotated directly (6):
- fbxw7.S (F-box and WD repeat domain containing 7 S homeolog): acts upstream of or within, IEA
- stk11.L (serine/threonine kinase 11 L homeolog): acts upstream of or within, ISS
- tcf21.L (transcription factor 21 L homeolog): acts upstream of or within, ISS
- bmpr2.S (bone morphogenetic protein receptor type II S homeolog): acts upstream of or within, IEA
- birc5.L (baculoviral IAP repeat containing 5 L homeolog): acts upstream of or within, IMP PMID:16759290; ISS
- fbxw7.L (F-box and WD repeat domain containing 7 L homeolog): acts upstream of or within, IEA

Further genes annotated to more specific terms (31):
ackr3.L, ackr3.S, angpt1.L, angpt1.S, aplnr.L, aplnr.S, c1galt1.L, c1galt1.S, e2f7.L, e2f7.S, e2f8.L, efnb2.L, efnb2.S, fgf9.S, fzd4.S, has2.S, hhex.L, jmjd6.L, jmjd6.S, loxl2.L, nrp1.L, nrp2.L, nrp2.S, prox1.L, rdd3.L,
srf.L, srf.S, tfap2b.L, wt1.S, XB5871033.L, XB5871033.S
